# Human papillomavirus type 119 replication protein E1 (gene: E1)

Organism: Homo sapiens
Source: Enrichr library Virus-Host PPI P-HIPSTer 2020
Set type: human proteins that interact, or are predicted to interact, with a virus or viral protein
Resource: http://phipster.org/

Genes (30):
APP, ATM, BAG3, BRCA1, ELAVL1, GRB2, NPM1, PCNA, RAD23B, SFN, SQSTM1, SRC, STAT1, STAT3, SUMO1, TAP2, TARS1, TERF1, TERF2, TK1, TRIM28, UBC, VCAM1, VCP, YWHAB,
YWHAE, YWHAG, YWHAH, YWHAQ, YWHAZ
